OTUD3
Homo sapiens, miEAA, miRTarBase mature

microRNAs (44):
- hsa-miR-1207-3p
- hsa-miR-125b-2-3p
- hsa-miR-130a-3p
- hsa-miR-130b-3p
- hsa-miR-132-3p
- hsa-miR-192-5p
- hsa-miR-194-5p
- hsa-miR-20a-3p
- hsa-miR-212-3p
- hsa-miR-216a-5p
- hsa-miR-301a-3p
- hsa-miR-301b-3p
- hsa-miR-32-5p
- hsa-miR-3666
- hsa-miR-3672
- hsa-miR-379-3p
- hsa-miR-3974
- hsa-miR-411-3p
- hsa-miR-4295
- hsa-miR-4311
- hsa-miR-4433a-3p
- hsa-miR-4457
- hsa-miR-4493
- hsa-miR-454-3p
- hsa-miR-4650-5p
- hsa-miR-4671-3p
- hsa-miR-4729
- hsa-miR-4749-3p
- hsa-miR-4768-3p
- hsa-miR-4773
- hsa-miR-4786-5p
- hsa-miR-4794
- hsa-miR-4803
- hsa-miR-513b-5p
- hsa-miR-624-3p
- hsa-miR-6516-3p
- hsa-miR-664a-5p
- hsa-miR-6770-5p
- hsa-miR-6771-3p
- hsa-miR-6849-3p
- hsa-miR-6864-3p
- hsa-miR-769-5p
- hsa-miR-92a-3p
- hsa-miR-92b-3p
